GO0016290 palmitoyl coa hydrolase activity
Mus musculus, miEAA, miRWalk GO mature

microRNAs (4):
- mmu-miR-30e-5p
- mmu-miR-34b-5p
- mmu-miR-7b-5p
- mmu-miR-324-3p
